# melanocyte-stimulating hormone receptor activity

Organism: Xenopus tropicalis
Source: Gene Ontology annotations
Aspect: molecular function
Evidence codes: IBA biological aspect of ancestor; IEA electronic annotation

Combining with melanocyte-stimulating hormone to initiate a change in cell activity.

Genes annotated directly (3):
- mc1r (melanocortin 1 receptor): enables, IEA; IBA
- mc3r (melanocortin 3 receptor): enables, IBA
- mc4r (melanocortin 4 receptor): enables, IBA

Identifier: GO:0004980
Synonyms: melanocyte stimulating hormone receptor activity; melanophore-stimulating hormone receptor activity
Parent terms: is a melanocortin receptor activity
